# MP_DECREASED_CIRCULATING_PHOSPHOLIPID_LEVEL

Organism: Mus musculus
Source: MSigDB 2026.2.Mm, Mammalian Phenotype Ontology

reduced concentration in the blood of the fat derivatives in which one fatty acid has been replaced by a phosphate group

Members (6):
- Apoa1 (apolipoprotein A-I)
- Bhmt (betaine-homocysteine methyltransferase)
- C3ar1 (complement component 3a receptor 1)
- Ilrun (inflammation and lipid regulator with UBA-like and NBR1-like domains)
- Maf1 (MAF1 homolog, negative regulator of RNA polymerase III)
- Mpzl3 (myelin protein zero-like 3)

Exact source: MP:0003981
